# mmu-miR-1941-3p

Organism: Mus musculus
Source: DIANA-TarBase v9

Targets supported by HITS-CLIP (1):
- Tmem245 (transmembrane protein 245)
